N4BP2L1 (Homo sapiens): relations recorded in curated interaction databases

N4BP2L1 interacts with ACTR10 (BioGRID) [PMID 33961781]; DCTN3 (BioGRID) [PMID 33961781]; DCTN4 (BioGRID) [PMID 33961781]; DCTN5 (BioGRID) [PMID 33961781]; DCTN6 (BioGRID) [PMID 33961781]; PDLIM7 (BioGRID) [PMID 33961781].